# Neoplasm Invasiveness

Organism: Rattus norvegicus
Source: Rat Genome Database disease ontology annotations
Evidence codes: IDA direct assay; IEP expression pattern; ISO sequence orthology

Ability of neoplasms to infiltrate and actively destroy surrounding tissue.

Genes annotated directly (203):
- Mir497: ISO from CTD PMID:35066776
- Plau: ISO from CTD PMID:14644129
- Kdm1a: ISO from CTD PMID:22493729
- Aldoa (aldolase, fructose-bisphosphate A): ISO from CTD PMID:15654357
- Ednrb: ISO from CTD PMID:26213588
- Dlx4: ISO from CTD PMID:26213588
- Anxa1: ISO from CTD PMID:15654357
- Igf1: ISO from CTD PMID:18398872
- Hoxb3: ISO from CTD PMID:34652879
- Krt7: ISO from CTD PMID:19921857
- Nfe2l2: ISO from CTD PMID:32682831
- Smpd1: ISO from CTD PMID:24951586
- Pip5k1a: ISO from CTD PMID:34755307
- Alkbh8: ISO from CTD PMID:27811057
- Mtdh: ISO from CTD PMID:29315995
- Mir141: ISO from CTD PMID:27616325
- Loxl2: ISO from CTD PMID:24014025
- Reck (reversion-inducing-cysteine-rich protein with kazal motifs): ISO from CTD PMID:20127710
- Ubqln1: ISO from CTD PMID:24747970
- Fgfr4: ISO from ClinVar PMID:25741868
- Pak1: ISO from CTD PMID:35066776
- Cd82: ISO from CTD PMID:20075392
- Anxa2: ISO from CTD PMID:15654357
- Esr1: ISO from CTD PMID:26990689
- Slc6a12: ISO from CTD PMID:26213588
- Kcnd2: ISO from CTD PMID:34418280
- Sorl1: ISO from CTD PMID:26213588
- Timp1: ISO from CTD PMID:1318976
- Yap1: ISO from CTD PMID:34351699
- Set: ISO from CTD PMID:24555657
- Lef1: ISO from CTD PMID:27811057
- Trpm7: ISO from CTD PMID:30710498
- Hras: ISO from CTD PMID:23877152
- Ccl5: ISO from CTD PMID:18985009
- Mmp3: ISO from CTD PMID:20188714
- Txn1: ISO from CTD PMID:15048980
- Ldhb: ISO from CTD PMID:15048980
- Elp3: ISO from CTD PMID:27811057
- Epo: ISO from CTD PMID:16699298
- Tbx15: ISO from CTD PMID:26213588
- Dmd: ISO from CTD PMID:24793134
- Krt19 (keratin 19): ISO from CTD PMID:15048980
- Tf: ISO from CTD PMID:20390345
- Cse1l: ISO from CTD PMID:34022224
- Mir155: ISO from CTD PMID:28315615
- Tgif1: ISO from CTD PMID:25791921
- Cyp2e1: ISO from CTD PMID:26213588
- Myd88: ISO from CTD PMID:21473897
- Angpt1: IEP PMID:15459484
- Tln1: ISO from CTD PMID:21291860
- Tgfb1: ISO from CTD PMID:23992306
- Id4: ISO from CTD PMID:14633621
- Timp3: ISO from CTD PMID:23109338
- Egfr: ISO from CTD PMID:18844224
- Tmem139: ISO from CTD PMID:26213588
- S100a11: ISO from CTD PMID:20388789
- Cat (catalase): ISO from CTD PMID:21749277
- Bcar1: ISO from CTD PMID:21291860
- Mmp9: ISO from CTD PMID:19617202
- Eps8: ISO from CTD PMID:19799886
- Rab27a: ISO from CTD PMID:34291859
- Nek2: ISO from CTD PMID:28509438
- Ahnak: ISO from CTD PMID:20388789
- Il1rn: ISO from CTD PMID:27567548
- Rhoa: ISO from CTD PMID:19896475
- Tnf: ISO from CTD PMID:22199285
- Mir346: ISO from CTD PMID:27501413
- Rpsa: ISO from CTD PMID:15048980
- Pkm (pyruvate kinase M1/2): ISO from CTD PMID:15048980
- Rpl3l: ISO from CTD PMID:26213588
- Met: ISO from CTD PMID:15654357
- Vim: ISO from CTD PMID:27811057
- Notch2: ISO from CTD PMID:30670679
- Akr1b10: ISO from CTD PMID:25686905
- Actb: ISO from CTD PMID:15654357
- Plaur: IDA PMID:12198772; ISO from CTD PMID:22261521
- Alox5: ISO from CTD PMID:20061081
- Pvt1: ISO from CTD PMID:35213076
- Foxp1: ISO from CTD PMID:25485836
- Mir217: ISO from CTD PMID:25538231
- Ccl2: ISO from CTD PMID:25199511
- Gab2: ISO from CTD PMID:21996746
- Mir21: ISO from CTD PMID:26101800
- Ctbp2: ISO from CTD PMID:28414304
- Sumo1: ISO from CTD PMID:15048980
- Sod2: ISO from CTD PMID:10853026
- Eno1: ISO from CTD PMID:15654357
- S1pr2 (sphingosine-1-phosphate receptor 2): ISO from CTD PMID:26518876
- Brms1: ISO from CTD PMID:27501413
- Mir532: ISO from CTD PMID:30639441
- Bsg: ISO from CTD PMID:21165561
- Xrcc3: ISO from CTD PMID:21283680
- Sox11: ISO from CTD PMID:26213588
- Ftl1: ISO from CTD PMID:20390345
- Eif4e: ISO from CTD PMID:20388789
- Mmp2: ISO from CTD PMID:18398872
- Fn1: ISO from CTD PMID:24014025
- Prdx2: ISO from CTD PMID:23911960
- Tp53bp2: ISO from CTD PMID:28650484
- Zfr (zinc finger RNA binding protein): ISO from CTD PMID:34323000
- Nrg1: ISO from CTD PMID:19617202
- Xpc: ISO from CTD PMID:27777383
- Trim47: ISO from CTD PMID:31981573
- Calu: ISO from CTD PMID:15048980
- Myh9: ISO from CTD PMID:28650484
- Sack1a: ISO from CTD PMID:34931434
- Itgb1: ISO from CTD PMID:21224397
- Nme1: ISO from CTD PMID:15048980
- Epor: ISO from CTD PMID:16699298
- H19: ISO from CTD PMID:28544374
- Zbtb16: ISO from CTD PMID:26213588
- Mir191: ISO from CTD PMID:29277653
- Ireb2: ISO from CTD PMID:20390345
- Mmp14: ISO from CTD PMID:24014025
- Rnf207: ISO from CTD PMID:26213588
- Ctss: ISO from CTD PMID:19700239
- Cfl1: ISO from CTD PMID:15048980
- Ctsb (cathepsin B): ISO from CTD PMID:19700239
- Ctnnb1: ISO from CTD PMID:23707762
- Mt2: ISO from CTD PMID:21187089
- Mylk: ISO from CTD PMID:10232591
- Hpse: ISO from CTD PMID:22240343
- Dnmt1: ISO from CTD PMID:28544374
- Ptk2: ISO from CTD PMID:12811834
- Axl: ISO from CTD PMID:26206560
- Sp1: ISO from CTD PMID:26317792
- Grep1 (glycine rich extracellular protein 1): ISO from CTD PMID:34652879
- Hoxb13: ISO from CTD PMID:26213588
- Lin28a: ISO from CTD PMID:26910839
- Calr: ISO from CTD PMID:15048980
- Mir874: ISO from CTD PMID:30004169
- Fth1: ISO from CTD PMID:20390345
- Ppp1r12b: ISO from CTD PMID:28650484
- Arf1: ISO from CTD PMID:27517156
- Hmga2: ISO from CTD PMID:28830677
- Cdh2 (cadherin 2): ISO from CTD PMID:27811057
- Snai2: ISO from CTD PMID:22580338
- Zfp36: ISO from CTD PMID:25556371
- Mir186: ISO from CTD PMID:34291859
- Chrna7: ISO from CTD PMID:18844224
- Itpk1: ISO from CTD PMID:26213588
- Mapk1: ISO from CTD PMID:22580338
- Ahr: ISO from CTD PMID:25826687
- Rasal2: ISO from CTD PMID:34826200
- Il6: ISO from CTD PMID:26101800
- Ctsd: ISO from CTD PMID:15048980
- Il1b: ISO from CTD PMID:27567548
- Twist1: ISO from CTD PMID:22155737
- Zeb2: ISO from CTD PMID:21954225
- Dek: ISO from CTD PMID:21291860
- Zfp367: ISO from CTD PMID:34351699
- Hgf: ISO from CTD PMID:15654357
- S100a4: ISO from CTD PMID:15048980
- Cdh1 (cadherin 1): ISO from CTD PMID:19839049
- Amotl1: ISO from CTD PMID:34480788
- Zfas1: ISO from CTD PMID:35072892
- Angptl4: ISO from CTD PMID:17130448
- Cstb: ISO from CTD PMID:19747051
- Ctu2: ISO from CTD PMID:27811057
- Rela: ISO from CTD PMID:19896475
- Eef2: ISO from CTD PMID:21554491
- Mir200c: ISO from CTD PMID:19839049
- En1: ISO from CTD PMID:26213588
- Nuak1: ISO from CTD PMID:26213588
- Elp1: ISO from CTD PMID:27811057
- Zeb1: ISO from CTD PMID:21954225
- Pten: ISO from CTD PMID:21994956
- Sox9: ISO from CTD PMID:32682831
- Adamts1 (ADAM metallopeptidase with thrombospondin type 1 motif, 1): ISO from CTD PMID:23289900
- Rps6ka3: ISO from CTD PMID:21488662
- Cdkn2a: ISO from CTD PMID:24495407
- Mir708: ISO from CTD PMID:34652879
- Snai1: ISO from CTD PMID:22580338
- Chi3l1: ISO from CTD PMID:21029458
- Pax6: ISO from CTD PMID:26213588
- Aco1 (aconitase 1): ISO from CTD PMID:20390345
- Ctu1 (cytosolic thiouridylase subunit 1): ISO from CTD PMID:27811057
- Src: ISO from CTD PMID:18844224
- Epas1: ISO from CTD PMID:26735578
- Cxcr4: ISO from CTD PMID:25753200
- Hmox1: ISO from CTD PMID:24211270
- Tkt: ISO from CTD PMID:15654357
- Ambp: ISO from CTD PMID:14644129
- Cxcl12: ISO from CTD PMID:19700239
- Rbm38: ISO from CTD PMID:34453780
- Mmp1: ISO from CTD PMID:22580338
- Ccl3: ISO from CTD PMID:36346222
- Slc39a10: ISO from CTD PMID:17359283
- Septin9: ISO from CTD PMID:20388789
- Egf (epidermal growth factor): ISO from CTD PMID:15802018
- Itga5: ISO from CTD PMID:21224397
- Hmgcs2: ISO from CTD PMID:27816970
- Hif1a (hypoxia inducible factor 1 subunit alpha): ISO from CTD PMID:12811834
- Stat3: ISO from CTD PMID:26101800
- Ins2: ISO from CTD PMID:24587105
- Hdac3 (histone deacetylase 3): ISO from CTD PMID:34973135
- Tlr4: ISO from CTD PMID:21473897
- Pdcd4: ISO from CTD PMID:23272133
- Rab27b: ISO from CTD PMID:34291859
- Mir200b: ISO from CTD PMID:19839049
- Mt3: ISO from CTD PMID:23794209
- Mapk3: ISO from CTD PMID:22580338
- Ncam1: ISO from CTD PMID:19700239

Identifier: DOID:9004575
Synonyms: CANCER PROGRESSION; CANCER PROGRESSION AND TUMOR CELL MOTILITY; Neoplasm Invasion; TUMOR CELL MOTILITY
Parent terms: is a Neoplastic Processes
